head and neck squamous cell carcinoma
Xenopus tropicalis, Alliance of Genome Resources disease annotations

A head and neck carcinoma that has material basis in squamous cells that line the moist, mucosal surfaces inside the head and neck.

Identifier: DOID:5520
Synonyms: carcinoma of the head and neck; HNSCC; SQUAMOUS CELL CARCINOMA, HEAD AND NECK, SOMATIC; squamous cell carcinoma of the head and neck; squamous cell carcinomas of head and neck; TNFRSF10B-related condition
Parent terms: is a head and neck carcinoma; is a squamous cell carcinoma
Child terms with annotated genes: tongue squamous cell carcinoma (41)
Evidence codes: IEA electronic annotation

Associated genes (26):
- acod1 (aconitate decarboxylase 1): marker via orthology, IEA based on ACOD1 (Hsa)
- ccnd1 (cyclin D1): implicated via orthology, IEA based on CCND1 (Hsa)
- cdc73 (cell division cycle 73): marker via orthology, IEA based on CDC73 (Hsa)
- cdkn2b (cyclin-dependent kinase inhibitor 2B): implicated via orthology, IEA based on CDKN2A (Hsa)
- cttn (cortactin): implicated via orthology, IEA based on CTTN (Hsa)
- ddr2 (discoidin domain receptor tyrosine kinase 2): marker via orthology, IEA based on DDR2 (Hsa)
- erbb2 (erb-b2 receptor tyrosine kinase 2): marker via orthology, IEA based on ERBB2 (Hsa)
- erbb4 (erb-b2 receptor tyrosine kinase 4): marker via orthology, IEA based on ERBB4 (Hsa)
- fancbl (Fanconi anemia group B protein like): implicated via orthology, IEA based on FANCB (Hsa)
- fgfr4 (fibroblast growth factor receptor 4): implicated via orthology, IEA based on FGFR4 (Hsa)
- ing1 (inhibitor of growth family member 1): implicated via orthology, IEA based on ING1 (Hsa)
- junb (jun B proto-oncogene): implicated via orthology, IEA based on JUNB (Hsa)
- LOC100494106 (cytochrome P450 2D20): implicated via orthology, IEA based on CYP2D6 (Hsa)
- LOC100494615 (ovomucoid): marker via orthology, IEA based on SPINK5 (Hsa)
- LOC100495359 (cytochrome P450 2D15): implicated via orthology, IEA based on CYP2D6 (Hsa)
- LOC100495518 (cytochrome P450 2D17): implicated via orthology, IEA based on CYP2D6 (Hsa)
- LOC101731511 (cytochrome P450 2D6): implicated via orthology, IEA based on CYP2D6 (Hsa)
- LOC116410450 (cytochrome P450 2D20-like): implicated via orthology, IEA based on CYP2D6 (Hsa)
- ogg1 (8-oxoguanine DNA glycosylase): marker via orthology, IEA based on OGG1 (Hsa) | implicated via orthology, IEA based on OGG1 (Hsa)
- ptpn13 (protein tyrosine phosphatase non-receptor type 13): implicated via orthology, IEA based on PTPN13 (Hsa)
- serpine1 (serpin peptidase inhibitor, clade E (nexin, plasminogen activator inhibitor type 1), member 1): marker via orthology, IEA based on SERPINE1 (Hsa)
- stat3 (signal transducer and activator of transcription 3 gene 1): implicated via orthology, IEA based on STAT3 (Hsa)
- stat3.2 (signal transducer and activator of transcription 3, gene 2): implicated via orthology, IEA based on STAT3 (Hsa)
- tnfrsf10b (tumor necrosis factor receptor superfamily member 10b): implicated via orthology, IEA based on TNFRSF10A (Hsa), TNFRSF10B (Hsa)
- XB5769266 (uncharacterized XB5769266): implicated via orthology, IEA based on CYP2D6 (Hsa)
- xpc (xeroderma pigmentosum, complementation group C): implicated via orthology, IEA based on XPC (Hsa)

Further genes annotated to more specific terms (37):
jund fubp1 fancf ada.2 fancl tp53 sox2 bcl2 mmp9.2 jak3 ifng mtus1 fancc met fancg fos slc3a2 slc7a11 cdkn1a erbb3 ada fanci fosl1 jun fancm
map2k4 cav2 slc1a5 gja1 slc7a5 fosb adipoq il10 birc2 brinp3 hgf fosl2
